lactosylceramide biosynthetic process
Bos taurus, Gene Ontology annotations

The chemical reactions and pathways resulting in the formation of lactosylceramides that begins with the synthesis of a disaccharide core 4-Gal-beta-1,4-Glc-ceramide. This core can be further elongated with the sequential addition of various carbohydrate units and is also the precursor for the synthesis of gangliosides, globosides and isoglobosides.

Identifier: GO:0001572
Synonyms: lacto-series glycosphingolipid biosynthesis; lactosylceramide anabolism; lactosylceramide biosynthesis; lactosylceramide formation; lactosylceramide synthesis
Parent terms: is a glycosphingolipid biosynthetic process; is a ceramide biosynthetic process
Aspect: biological process
Evidence codes: IEA electronic annotation

Genes annotated directly (2):
- B4GALT4 (beta-1,4-galactosyltransferase 4): involved in, IEA
- B4GALT6 (beta-1,4-galactosyltransferase 6): involved in, IEA
